# negative regulation of quinolinate biosynthetic process

Organism: Mus musculus
Source: Gene Ontology annotations
Aspect: biological process
Evidence codes: IEA electronic annotation; ISO sequence orthology; ISS sequence or structural similarity

Any process that stops, prevents or reduces the frequency, rate or extent of quinolinate biosynthetic process.

Genes annotated directly (1):
- Acmsd (amino carboxymuconate semialdehyde decarboxylase): involved in, ISS; IEA; ISO

Identifier: GO:1904985
Synonyms: down regulation of quinolinate anabolism; down regulation of quinolinate biosynthesis; down regulation of quinolinate biosynthetic process; down regulation of quinolinate formation; down regulation of quinolinate synthesis; down-regulation of quinolinate anabolism
Parent terms: is a negative regulation of biosynthetic process; is a negative regulation of small molecule metabolic process; is a regulation of quinolinate biosynthetic process
Regulates: negatively regulates quinolinate biosynthetic process
